Gene list: PSMB1
Species: Homo sapiens
Database: Enrichr library BioPlex 2017
Set type: proteins that physically interact with the named protein or belong to its complex
Resource: http://bioplex.hms.harvard.edu/

Genes (27):
- PSMA6 (proteasome 20S subunit alpha 6)
- PSMA4 (proteasome 20S subunit alpha 4)
- PSMG2 (proteasome assembly chaperone 2)
- PSMB7 (proteasome 20S subunit beta 7)
- PSME1 (proteasome activator subunit 1)
- PSMA8 (proteasome 20S subunit alpha 8)
- PSMG1 (proteasome assembly chaperone 1)
- PSMA2 (proteasome 20S subunit alpha 2)
- PSMD7 (proteasome 26S subunit, non-ATPase 7)
- PSMB2 (proteasome 20S subunit beta 2)
- PSMA5 (proteasome 20S subunit alpha 5)
- PSMA3 (proteasome 20S subunit alpha 3)
- PSMC4 (proteasome 26S subunit, ATPase 4)
- POMP (proteasome maturation protein)
- PSMB4 (proteasome 20S subunit beta 4)
- PSME2 (proteasome activator subunit 2)
- PSMB6 (proteasome 20S subunit beta 6)
- PSMD11 (proteasome 26S subunit, non-ATPase 11)
- PSME4 (proteasome activator subunit 4)
- PSMA1 (proteasome 20S subunit alpha 1)
- FBXO7 (F-box protein 7)
- PSMF1 (proteasome inhibitor subunit 1)
- PSMB3 (proteasome 20S subunit beta 3)
- PSMD1 (proteasome 26S subunit, non-ATPase 1)
- PSMA7 (proteasome 20S subunit alpha 7)
- PSMB9 (proteasome 20S subunit beta 9)
- PSMB5 (proteasome 20S subunit beta 5)
